# CoA-transferase activity

Organism: Candida dubliniensis CD36
Source: Gene Ontology annotations
Aspect: molecular function
Evidence codes: IEA electronic annotation

Catalysis of the transfer of a coenzyme A (CoA) group from one compound (donor) to another (acceptor).

Genes annotated directly (2):
- ACH1 (acetyl-CoA hydrolase): enables, IEA
- CD36_21510 (uncharacterized protein): enables, IEA

Identifier: GO:0008410
Parent terms: is a transferase activity, transferring sulphur-containing groups
